cfa-miR-199
Canis lupus familiaris, miRDB v6.0

Method: targets predicted by MirTarget, scored from 50 to 100; a score above 80 is most likely real

Predicted targets, score 80 to 90 (41):
ACOX1, APLP2, ATRX, C3H15orf40, CETN3, CPSF7, EIF5B, EMC1, ERBB4, FAM199X, FUBP1, FXR1, GABRG3, ITGA1, ITGB8, ITPK1, KDM5A, KDM6A, KTN1, LIN28B, LLGL2, MAP3K4, MPP7, NEDD4, NLK,
PDE4B, PDGFRA, PIGB, PPP2R2A, PPP4R2, PTPN3, PTPRC, RABGAP1, RFX3, RUNDC1, SEMA3A, SLC39A14, SLIT2, SP1, TPD52, TSLIG2

Predicted targets, score 90 to 100 (15):
BCAR3 CELSR2 CEP85L COL12A1 CYB5R4 KLHL3 MAP3K5 NAA25 NOVA1 PLVAP SCD SERPINE2 SINHCAF SMIM17 TAOK1

Transcript models since retired from RefSeq, score 80 or more (82):
XM_548194 XM_005623432 XM_005618245 XM_532322 XM_014117733 XM_014114903 XM_005623431 XM_005641515 XM_014115637 XM_014106270 XM_005628809 XM_005641006 XM_014117761 XM_543250 XM_014115481 XM_014122134 XM_014119018 XM_543764 XM_014119019 XM_005639190 XM_850902 XM_005628606 XM_005626578 XM_014113704 XM_005615913
XM_005641516 XM_005627535 XM_005638065 XM_014118111 XM_005641004 XM_014117078 XM_014117077 XM_005623428 XM_014115480 XM_005641007 XM_005615917 XM_005623429 XM_005630499 XM_014108711 XM_005627536 XM_005641008 XM_537455 XM_005623427 XM_014118253 XM_005626581 XM_539311 XM_005615908 XM_005622909 XM_005623479 XM_014115054
XM_014122121 XM_005629180 XM_005636771 XM_536209 XM_005641005 XM_005635720 XM_005623430 XM_014110909 XM_014117735 XM_014112290 XM_005638515 XM_005626910 XM_005615911 XM_014111060 XM_014119017 XM_005615912 XM_014114543 XM_533198 XM_535606 XM_005626911 XM_014108421 XM_845331 XM_005622910 XM_537472 XM_014117734
XM_014117758 XM_005618246 XM_005638066 XM_005637010 XM_014111065 XM_005631000 XM_005622911
